Human parainfluenza 3 virus (strain WASH/1511/73): curated Gene Ontology annotations
Source: UniProt-GOA
Evidence codes: ISS sequence or structural similarity

exo-alpha-sialidase activity (molecular function, GO:0004308)
- HN (Hemagglutinin-neuraminidase): enables, ISS
